Organism: Homo sapiens
Source: miEAA, GO Annotations indirect mature

microRNAs (29):
hsa-miR-1207-5p, hsa-miR-1237-5p, hsa-miR-1245b-3p, hsa-miR-16-5p, hsa-miR-1909-3p, hsa-miR-193b-3p, hsa-miR-26a-5p, hsa-miR-29a-3p, hsa-miR-30a-5p, hsa-miR-324-5p, hsa-miR-4488, hsa-miR-4506, hsa-miR-4525, hsa-miR-4697-5p, hsa-miR-4716-3p, hsa-miR-4763-3p, hsa-miR-4790-3p, hsa-miR-486-3p, hsa-miR-5010-5p, hsa-miR-5187-5p, hsa-miR-636, hsa-miR-6721-5p, hsa-miR-6722-3p, hsa-miR-6741-5p, hsa-miR-6794-5p,
hsa-miR-6798-5p, hsa-miR-6846-5p, hsa-miR-6848-5p, hsa-miR-92a-3p

microRNA set: serine-tRNA ligase activity (GO:0004828)
